TRMT2A (Homo sapiens): relations recorded in MSigDB transcription factor motif sets

TRMT2A has its expression controlled by E2F1; E2F4; EGR3; ELF2; ESRRA; GABPA; GABPB2; MAX; MYB; MYC; MYCN; NF1; PAX4; RB1; SF1; SOX9; SP1; SPZ1; TFDP1; TFDP2.